Organism: Homo sapiens
Source: singleCellBase
Tissue: Kidney

Markers, PMID 32754283 (1):
DCXR

Markers, PMID 32754283 (1):
- XK (X-linked Kx blood group antigen, Kell and VPS13A binding protein)

Cell type: Proimal tubule, Kidney
Papers: Single-cell analysis reveals immune landscape in kidneys of patients with chronic transplant rejection
